# antigen receptor-mediated signaling pathway (GO:0050851)

Organism: Danio rerio
Source: FishEnrichr library GO Biological Process 2018
Set type: genes annotated to a Gene Ontology biological process

Genes (44):
si:dkey-192g7, malt1, cd79a, btk, cd79b, ighv4-5, ighv2-1, si:ch211-1a19, zgc:194627, si:dkey-208m12, ube2nb, fynb, LOC797620, lck, ighd, ighv4-1, igic1s1, si:dkey-222p3, prkcbb, cabz01076234, thy1, si:ch211-214p13, fyna, tec, si:dkeyp-69c1,
itk, si:ch211-215c18, zgc:123297, zgc:153911, vtcn1, ighv6-2, cd276, si:dkey-71p21, ighz, ighv4-2, zgc:162154, themis, malt3, si:dkey-169i5, ighv4-7, si:ch211-180a12, syk, zgc:172120, cabz01076234.2
